Set: SRS2
Species: Saccharomyces cerevisiae
Database: YeastEnrichr library PPI Hubs BioGRID 2018
Set type: interaction partners of the named gene

Genes (113):
- ADH1 (alcohol dehydrogenase ADH1)
- ARC1 (Arc1p)
- ASG7 (Asg7p)
- BCH2 (Bch2p)
- BNS1 (Bns1p)
- CCR4 (CCR4-NOT core exoribonuclease subunit CCR4)
- CDC28 (cyclin-dependent serine/threonine-protein kinase CDC28)
- COX15 (Cox15p)
- CRN1 (coronin)
- CST26 (putative acyltransferase)
- DUN1 (serine/threonine protein kinase DUN1)
- DUS3 (tRNA dihydrouridine synthase DUS3)
- ECM29 (Ecm29p)
- EGT2 (Egt2p)
- ESC1 (Esc1p)
- ESC2 (Esc2p)
- EXO1 (Rad2 family nuclease EXO1)
- FAR1 (cyclin-dependent protein serine/threonine kinase inhibiting protein FAR1)
- FAR8 (Far8p)
- FIR1 (Fir1p)
- FRT2 (Frt2p)
- FZO1 (mitofusin)
- GAT2 (Gat2p)
- GDS1 (Gds1p)
- GTB1 (Gtb1p)
- HEH2 (Heh2p)
- HEK2 (Hek2p)
- HEM14 (oxygen-dependent protoporphyrinogen oxidase)
- HSP42 (heat shock protein HSP42)
- IFH1 (Ifh1p)
- IKI3 (Elongator subunit IKI3)
- IKS1 (protein kinase IKS1)
- IME4 (mRNA (N6-adenosine)-methyltransferase)
- ISW1 (chromatin-remodeling ATPase ISW1)
- JHD2 (histone demethylase)
- KAP114 (karyopherin KAP114)
- KIN3 (serine/threonine protein kinase KIN3)
- KNS1 (serine/threonine protein kinase KNS1)
- KSP1 (putative serine/threonine protein kinase KSP1)
- KTR2 (mannosyltransferase KTR2)
- MED4 (Med4p)
- MEI5 (Mei5p)
- MLH2 (mismatch repair protein MLH2)
- MMS1 (Mms1p)
- MPH1 (3'-5' DNA helicase)
- MPT5 (Mpt5p)
- MRE11 (MRX complex nuclease subunit)
- MSL1 (U2 snRNP complex subunit MSL1)
- MTC5 (Mtc5p)
- MTR10 (mRNA transport regulator MTR10)
- MUS81 (Mus81p)
- NAB2 (mRNA-binding protein NAB2)
- NAP1 (histone chaperone NAP1)
- NDJ1 (Ndj1p)
- NEJ1 (Nej1p)
- NFI1 (SUMO ligase NFI1)
- NIS1 (Nis1p)
- NMD5 (Nmd5p)
- NUP120 (Nup120p)
- ORC6 (origin recognition complex subunit 6)
- PDR11 (ATP-binding cassette multidrug transporter PDR11)
- PLP2 (Plp2p)
- POL30 (proliferating cell nuclear antigen)
- POL32 (DNA polymerase delta subunit POL32)
- PPH3 (phosphoprotein phosphatase PP4 catalytic subunit PPH3)
- PRE1 (proteasome core particle subunit beta 4)
- PSG1 (Psg1p)
- PYC2 (pyruvate carboxylase 2)
- RAD14 (DNA repair protein RAD14)
- RAD18 (E3 ubiquitin-protein ligase RAD18)
- RAD2 (ssDNA endodeoxyribonuclease RAD2)
- RAD5 (DNA helicase RAD5)
- RAD51 (recombinase RAD51)
- RAD52 (recombinase RAD52)
- RAD54 (DNA-dependent ATPase RAD54)
- RAD55 (putative DNA-dependent ATPase RAD55)
- RAD57 (putative DNA-dependent ATPase RAD57)
- RAD59 (Rad59p)
- RLF2 (Rlf2p)
- RSC1 (RSC subunit protein RSC1)
- SAC6 (fimbrin)
- SAE2 (ssDNA endodeoxyribonuclease SAE2)
- SAP1 (putative AAA family ATPase SAP1)
- SEC23 (GTPase-activating protein SEC23)
- SEC53 (phosphomannomutase SEC53)
- SEN1 (DNA/RNA helicase SEN1)
- SGS1 (ATP-dependent DNA helicase SGS1)
- SHU2 (Shu2p)
- SIA1 (Sia1p)
- SIN4 (Sin4p)
- SIZ1 (SUMO ligase SIZ1)
- SLX5 (SUMO-targeted ubiquitin ligase complex subunit SLX5)
- SMC2 (condensin subunit SMC2)
- SMC5 (DNA repair ATPase SMC5)
- SMN1 (Smn1p)
- SMT3 (SUMO family protein SMT3)
- SMU2 (Smu2p)
- SSB1 (Hsp70 family ATPase SSB1)
- SSU1 (Ssu1p)
- SWA2 (auxilin-like protein SWA2)
- TAR1 (Tar1p)
- TOA1 (transcription initiation factor IIA large subunit)
- TOP2 (DNA topoisomerase 2)
- TYC1 (Tyc1p)
- UBC9 (E2 SUMO-conjugating protein UBC9)
- UBP1 (ubiquitin-specific protease UBP1)
- UBP10 (ubiquitin-specific protease UBP10)
- UBR1 (E3 ubiquitin-protein ligase UBR1)
- UBX3 (clathrin-mediated endocytosis regulator UBX3)
- ULP2 (SUMO protease ULP2)
- ULS1 (translocase ULS1)
- YGK1 (5'-deoxynucleotidase)
- YGR054W (translation initiation factor 2A)
